Organism: Homo sapiens
Source: Harmonizome dataset DepMap CRISPR Gene Dependency
Set type: cell line
Association: gene-cell line associations by sensitivity of cell line to gene knockdown
Measurement: relative cell proliferation

Genes (281):
SPATA7 LRRC32 NTHL1 RAMP1 HRG FRRS1L SIX3 STX7 NAP1L5 SOD3 CLN8 GPR6 PLEKHG1 MAP1LC3B2 PLA2G2F TSPAN33 OR2Z1 CDH1 SLC22A11 ABI1 VANGL2 SLC35F1 EHHADH CSMD2 SLC6A7
SMUG1 RIPOR3 ZNF619 MAP2K1 LAIR1 TCL1B TCF23 EHBP1L1 P4HA3 VSNL1 SNX29 NPR3 CFAP161 HDGF LEP HEPH HVCN1 CD151 BRAF DMBX1 CRIP3 STARD9 CHST5 TMEM239 RTP5
LDLRAD2 PRKCZ KCNJ3 GATA5 C2CD4B TBC1D10A ADAMTS2 SLC39A6 FOXN4 EIF2AK4 HPGD RAB42 ZNF638 FLYWCH2 NMBR ICAM2 TNF OVOL2 SYNE3 SPHKAP LYZL4 MAGEB17 KRTAP15-1 CCDC83 OLIG3
SLC22A12 SH3BGRL3 R3HCC1 DIPK1C KCNAB2 PPP1R13B GJD4 MSLN TNS3 MAPK1 ODAD1 CABP2 ITGA3 SCN4A UBQLN3 MYADM H2AP CTSW TRIM63 CD300A SIAH3 FZD10 ORAI2 ERI3 FAM162B
SULF1 SERPINF2 AMDHD1 LCE3C PROKR1 NEURL4 SAP25 OR10C1 H1-7 IL36A BARHL2 NHERF2 HOXA3 SOWAHA OR6C4 BRK1 ASS1 PRRT4 RIIAD1 ITGB1 SRRM5 GAMT STX11 MAPK8IP3 MYO16
CADM4 IGSF1 AFDN CBLL1 GSC2 PDE8B C8A SYNGR2 IRF6 OR5AN1 SIGLEC5 RMND5A IFITM10 RAPGEF2 TBX1 MYT1L EEIG1 HUS1B CNRIP1 STUB1 PRR35 SCGB1D1 SLC22A8 HDAC7 SPRYD7
SLC16A5 WDR45 UCN2 SOX9 SYNDIG1L MYO1H OR6B3 BRINP3 FARP1 GARIN6 TXNDC9 PSAPL1 IZUMO3 LIN7B IGSF21 RPL3L FAM229A GALNT6 FMO1 TMEM132A ZNF488 PDIA2 ADRA2B GALNT15 GATM
EXOC3L2 SSMEM1 ZNF208 FAM184B TTC23L PNMA2 DLG5 SPATA31E1 PPP1R3B OR7G3 CTNNA1 PDYN C15orf62 PIRT DOCK5 SLX9 GRK2 ERAP1 SV2C MOB3A FCN2 H1-1 DTX1 GNA11 FAM120C
ATP2A3 RAP1A GGT5 NUDT8 PAK6 WDR53 MARK4 SLC6A16 HLA-DQB2 DYNC2I1 CYP4B1 CCDC180 MAP1LC3B TMEM200B OR10T2 SGPP2 NQO2 CCL20 RTP3 OR4X1 LILRB5 C5AR1 PTPRU XKR6 IFNB1
OR6C6 OR10J5 CASP7 OXT ARC RNF31 NEDD9 MLEC SNX15 DRC5 GGTLC1 LILRA2 DIRAS2 S100A3 ZNF283 MUCL1 SLC38A12 ITGB4 PCDH8 SP9 TP53BP2 PLK5 OR2AT4 ARHGEF7 KCNA3
ZNF490 CPLX2 CLDN10 CYSRT1 ANKRD61 ADIPOR1 TRIM31 RENBP KRT72 TAX1BP3 RAB11A SLC39A10 ELAVL1 RITA1 SLC66A2 SCN1B TNFRSF10C JAZF1 PPBP RTL4 MCF2L2 TMEM240 JMY TECPR1 UGT3A1
CHLSN ZNF284 KRT10 PPP1R12B SHLD2 TSPYL5

Gene set: ICC12
Intrahepatic Cholangiocarcinoma cell line (Cancer Dependency Map)
Link: https://depmap.org/portal/cell_line/ACH-001838
